Pyridoxine deficiency
Homo sapiens, Enrichr library Rare Diseases GeneRIF ARCHS4 Predictions

Set type: genes associated with a disease
Resource: https://www.ncbi.nlm.nih.gov/gene/about-generif

Genes (200):
ABAT, ACSM2A, ACSM2B, ACSM5, ADAM11, ADCY1, ADGRB2, ADGRL1, AK5, AKR1C4, ALDH4A1, ANGPTL3, APBA1, APBB1, APLP1, APOA5, APOC3, APOC4-APOC2, ARNT2, ASPNAT, ATP1A3, ATP2B2, ATP2B3, ATP6V0A1, B3GAT1,
B4GAT1, BAAT, BRSK1, BSN, C8A, C8B, CA11, CACNG7, CADM3, CALM3, CAMK2A, CAMK2B, CASKIN1, CEND1, CHD5, CHN1, CHRM1, CLIP3, CLSTN3, CPB2, CPLX1, CPLX2, CYP2C9, CYP4A11, CYP8B1,
DIRAS1, DIRAS2, DLG4, DLGAP1, DNAJC6, DNM1, DOCK3, DPYS, ENO2, EPB41L1, FAIM2, FAM131B, FAM163B, FBXL16, GABBR1, GABRA1, GABRD, GALNT17, GDI1, GNAO1, GPRC5B, GRIN1, GRIN2A, HAO1, HAPLN4,
HCN2, HP, HPCAL4, HPR, HPX, HRG, HSD17B6, ITIH1, ITIH4, JPH3, JPH4, KCNA2, KCNC1, KCNJ4, KCNJ9, KCNT1, KIF1A, KIF3C, KIF5A, KNDC1, KNG1, LGI3, LMTK3, LYNX1, MAP1A,
MAPK8IP1, MAPK8IP2, MAPRE3, MAPT, MAT1A, MTURN, NAPB, NCDN, NCS1, NDRG2, NDRG4, NGEF, NPTXR, NRXN2, NYAP1, OGDHL, OLFM1, OLFM2, ORM2, OTC, PACSIN1, PAH, PDZD4, PEBP1, PHF24,
PHYHIP, PIANP, PLG, PNMA2, PNMA8B, PON1, PPFIA3, PPP2R2C, PREPL, PRKAR1B, PRRT2, PSD, RAB3A, RAB6B, RAP1GAP, RAPGEF4, RASGRF1, RIMS3, RP4-608O15.3, RP5-1187M17.10, RPH3A, RTN3, RUNDC3A, SCAMP5, SCN2B,
SEPTIN3, SEPTIN5, SERPINA4, SERPINC1, SLC12A5, SLC17A7, SLC1A2, SLC22A1, SLC22A17, SLC22A7, SLC25A18, SLC25A23, SLC2A2, SLC38A3, SLC6A1, SLC6A17, SLC6A7, SLC8A2, SLCO1B1, SNAP25, SNAP91, SNCB, SPTBN4, SRCIN1, STX1B,
SULT4A1, SV2A, SV2B, SYN1, SYN2, SYNGR1, SYP, SYT1, SYT11, SYT7, TEF, TMEM130, TMEM151B, TMEM59L, TMOD2, TPPP, TUBB4A, UGT1A4, UGT2B4, UNC13A, UNC5A, VSNL1, VTN, YWHAG, YWHAH
